# Miyoshi muscular dystrophy 1

Organism: Homo sapiens
Source: Rat Genome Database disease ontology annotations
Evidence codes: IAGP association of genotype and phenotype

A Miyoshi muscular dystrophy that has material basis in mutation in the DYSF gene on chromosome 2p13.

Genes annotated directly (2):
- DYSF (dysferlin): IAGP from ClinVar; IAGP from OMIM; IAGP from ClinVar PMID:10766988; 21 more
- PIP5K1C (phosphatidylinositol-4-phosphate 5-kinase type 1 gamma): IAGP from ClinVar PMID:25741868

Identifier: DOID:0070199
Synonyms: Miyoshi myopathy 1; MMD1
Parent terms: is a autosomal recessive disease; is a Miyoshi muscular dystrophy
